FK506-binding protein (FKBP)
Therapeutic Target Database, clinical trial target



Drugs by highest clinical status
Phase 2: Ascrolimus (modulator); FK-505 (modulator)
Phase 1/2: Timcodar dimesilate (modulator)
Discontinued in Phase 2: T-506 (modulator)
